Life stage: 403 min post first-cleavage Ce
Species: Caenorhabditis elegans
Database: WormBase development annotations
Description: The time period encompassing the 403rd minute post first cleavage at 20 Centigrade with respect to Sulston's lineage tree.
Identifier: WBls:0000514
Parent terms: is a occurrent; is a C. elegans life stage occurring during comma embryo; part of comma embryo Ce

Genes expressed at this stage: WBPaper00040986 (56):
- ceh-41 (Homeobox domain-containing protein)
- madf-10 (MADF domain-containing protein)
- alr-1 (Homeobox ARX homolog alr-1)
- cnd-1 (Neurogenic differentiation factor 1)
- zip-8 (bZIP transcription factor 8)
- nfyb-1 (Nuclear transcription factor Y subunit nfyb-1)
- cdc-5L (Cell division cycle 5-like protein)
- C50F7.5 (Basic proline-rich protein)
- lin-39 (Homeobox protein lin-39)
- lin-26 (Transcription factor lin-26)
- ceh-6 (Homeobox protein ceh-6)
- rad-54.L2 (Helicase ARIP4;Helicase ATP-binding domain-containing protein)
- tbx-8 (T-box transcription factor tbx-8)
- pal-1 (Homeobox protein pal-1)
- sdz-28 (BTB domain-containing protein)
- die-1 (C2H2-type domain-containing protein)
- saeg-2 (Suppressor of activated egl-4 protein 2)
- nhr-25 (Nuclear hormone receptor family member nhr-25)
- eor-1 (C2H2-type domain-containing protein;Zinc finger protein)
- F21D5.9 (C2H2-type domain-containing protein)
- dsl-1 (Delta-like protein dsl-1)
- dhhc-10 (Palmitoyltransferase)
- mnm-2 (Zinc finger protein mnm-2)
- myrf-2 (Myelin regulatory factor homolog 2, N-terminal)
- pha-4 (Defective pharyngeal development protein 4)
- ceh-21 (Homeobox protein ceh-21)
- fkh-4 (Forkhead box protein fkh-4)
- nhr-49 (NR LBD domain-containing protein;Nuclear hormone receptor family member nhr-49)
- rbm-26 (C3H1-type domain-containing protein;RRM domain-containing protein)
- pgp-3 (Multidrug resistance protein pgp-3)
- R144.3 (C2H2-type domain-containing protein)
- ges-1 (Gut esterase 1)
- nhr-171 (Nuclear receptor domain-containing protein)
- ceh-43 (Homeobox domain-containing protein;Homeobox protein ceh-43)
- nhr-23 (Nuclear hormone receptor family member nhr-23)
- unc-130 (Forkhead box protein unc-130)
- tps-2 (Alpha,alpha-trehalose-phosphate synthase;Trehalose-6-phosphate phosphatase C-terminal domain-containing protein)
- elt-6 (Transcription factor elt-6)
- nhr-68 (NR LBD domain-containing protein;Nuclear hormone receptor family member nhr-68)
- cep-1 (Transcription factor cep-1)
- egl-27 (Egg-laying defective protein 27;GATA-type domain-containing protein)
- moe-3 (CCCH-type zinc finger protein moe-3)
- C25D7.10 (TPT domain-containing protein)
- attf-4 (AT hook-containing protein attf-4)
- mab-5 (Homeobox protein mab-5)
- nhr-69 (Nuclear hormone receptor family member nhr-69)
- swsn-7 (ARID domain-containing protein;SWI/SNF chromatin remodeling complex subunit swsn-7)
- elt-1 (GATA-type domain-containing protein;Transcription factor elt-1)
- gadr-1 (pseudo)
- lsy-27 (Zinc finger protein lsy-27)
- ama-1 (DNA-directed RNA polymerase II subunit RPB1)
- ceh-16 (Homeobox protein engrailed-like ceh-16)
- egl-5 (Homeobox protein egl-5)
- ttx-3 (LIM/homeobox protein ttx-3)
- glp-1 (glp-1/Notch intracellular domain)
- sup-37 (C2H2-type domain-containing protein)
